G protein mediated signaling pathway
Homo sapiens, Rat Genome Database Pathway Ontology annotations

G-proteins act as signal transducers between activated receptors or other incoming signals and downstream effectors. They comprise the heterotrimeric G proteins downstream of G protein-coupled receptors (GPCRs) and the Ras superfamily of small, monomeric G proteins. They function as molecular switches, alternating between the GDP-inactive and GTP-active bound state.

Identifier: PW:0000125
Parent terms: is a signaling pathway
Child terms with annotated genes: Ras superfamily mediated signaling pathway (78); heterotrimeric G protein mediated signaling pathway (76)
Evidence codes: ISO sequence orthology

Genes annotated directly (8):
- ADORA1 (adenosine A1 receptor): ISO PMID:19574994
- CHGA (chromogranin A): ISO PMID:11257446
- F2R (coagulation factor II thrombin receptor): ISO PMID:15145074
- GNAO1 (G protein subunit alpha o1): ISO PMID:18162464
- GRK2 (G protein-coupled receptor kinase 2): ISO PMID:29081032
- GRK3 (G protein-coupled receptor kinase 3): ISO PMID:29081032
- LTB4R (leukotriene B4 receptor): ISO PMID:16043658
- PLCD1 (phospholipase C delta 1): ISO PMID:8663582

Further genes annotated to more specific terms (152):
ACTR2, ACTR3, ADCY1, ADCY2, ADCY3, ADCY4, ADCY5, ADCY6, ADCY7, ADCY8, ADCY9, ADRA1A, ADRA1B, ADRA1D, ADRB1, ADRB2, ADRB3, AGER, AGTR1, AGTR2, AP2A1, AP2M1, ARF1, ARFGAP1, ARFIP2,
ARL6, ARPC1A, ARPC1B, ARPC2, ARPC3, ARPC4, ARPC5, ASAP1, AVPR1A, AVPR1B, AVPR2, BAIAP2, BDKRB1, BDKRB2, CASR, CBL, CD4, CDC42, CFL1, CHRM1, CHRM2, CHRM3, CHRM4, CHRM5, CLTA,
CLTB, COPA, CRHR1, CRHR2, CRK, CYFIP1, CYTH2, DENND1C, DENND4A, DENND4B, DENND4C, DLC1, DRD1, DRD2, DRD3, DRD4, DRD5, EDNRA, ERBB2, FLNA, GBF1, GCGR, GDI2, GGA3, GHSR,
GIT1, GNA11, GNA13, GNA14, GNA15, GNAI1, GNAI2, GNAI3, GNAL, GNAQ, GNAS, GNB1, GNG3, GOSR2, GPER1, HCRTR1, HCRTR2, HMGA2, IQGAP1, JUN, KDELR1, LHCGR, LIMK1, LPAR1, LPAR3,
MAP2K4, MAPK8, MC1R, MC2R, MC3R, MC4R, MC5R, OXTR, PAK1, PIP5K1A, PLCB1, PLCB2, PLCB3, PLCB4, PLD2, PLEKHG4, PPP5C, PREX1, PTH1R, PTK2B, RAB10, RAB11A, RAB13, RAB14, RAB2A,
RAB3IP, RAB4A, RAB5A, RAB8A, RAB8B, RAC1, RAPGEF1, RGS12, RGS2, RGS4, RGS5, RGS7, RGS7BP, RGS9, RHEB, RHOA, RHOQ, S1PR1, SNX13, SORBS1, SOS1, SSH1, TBC1D1, TBC1D4, TIAM1,
TP73, USO1
